Organism: Mus musculus
Source: Enrichr library MGI Mammalian Phenotype Level 4 2024
Set type: genes associated with a phenotype
Resource: http://www.informatics.jax.org/

Genes (52):
Map3k8, Amacr, Tdp2, Dpp4, Pnrc2, Lif, Rnf20, Hmgn3, Cd59a, Nos3, Il17re, Atp8b1, Sgk1, Acss1, Gatm, Muc13, Nr0b2, Eif2ak4, Nr1i3, Pmch, Pex7, Agrp, Gpr35, Tvp23b, Atp12a,
Arhgap17, Il17b, Enpp3, Scp2, Adamdec1, Dll1, Tnfaip8, Gpr15, Tiparp, Ace2, Misp, Selenop, Hspa4l, Tktl1, Adam17, Tmem258, Mir139, Clic5, Cyp1a1, Fads2, B3gnt6, Aqp3, Cth, Gpa33, Muc2,
Nlrp6, Myo1d

Gene list: Increased Susceptibility To Weight Loss MP:0010180
